# van Maldergem syndrome 2

Organism: Homo sapiens
Source: GenCC gene-disease validity submissions

Genes (1):
- FAT4 (FAT atypical cadherin 4): definitive (autosomal recessive, G2P) PMID:24056717 PMID:28878612

Identifier: MONDO:0014242
